# hairy cell leukemia

Organism: Homo sapiens
Source: Alliance of Genome Resources disease annotations
Evidence codes: IDA direct assay; IEP expression pattern

A chronic lymphocytic leukemia that is characterized by over production of B cells (lymphocytes) by the bone marrow where the B cells appear hairy under a microscope.

Associated genes (2):
- IL1RN (interleukin 1 receptor antagonist): marker, IEP PMID:9613675
- GPX1 (glutathione peroxidase 1): implicated, IDA PMID:8843970

Identifier: DOID:285
Synonyms: hairy cell leukemias; Leukemic Reticuloendothelioses; leukemic reticuloendotheliosis
Parent terms: is a chronic lymphocytic leukemia
